# B-WICH complex (GO:0110016)

Organism: Homo sapiens
Source: miEAA, GO Annotations indirect mature

microRNAs (194):
hsa-miR-365b-5p, hsa-miR-567, hsa-miR-6742-3p, hsa-miR-3646, hsa-miR-8076, hsa-miR-1262, hsa-miR-92b-3p, hsa-miR-4487, hsa-miR-558, hsa-miR-331-3p, hsa-let-7e-5p, hsa-miR-4639-5p, hsa-miR-222-3p, hsa-miR-606, hsa-miR-495-5p, hsa-miR-32-5p, hsa-miR-548aj-3p, hsa-miR-664b-3p, hsa-miR-340-5p, hsa-miR-30b-5p, hsa-miR-1245b-3p, hsa-miR-34a-5p, hsa-miR-200a-3p, hsa-miR-526b-5p, hsa-miR-2276-3p,
hsa-miR-7157-5p, hsa-miR-4762-5p, hsa-miR-26b-5p, hsa-miR-6776-5p, hsa-miR-424-5p, hsa-miR-6512-3p, hsa-miR-493-5p, hsa-miR-6083, hsa-miR-548e-3p, hsa-miR-4699-3p, hsa-miR-4485-5p, hsa-miR-548x-3p, hsa-miR-29c-3p, hsa-miR-4722-3p, hsa-miR-4299, hsa-miR-498-5p, hsa-miR-7156-5p, hsa-miR-144-3p, hsa-miR-127-5p, hsa-miR-548aj-5p, hsa-miR-3671, hsa-miR-193b-3p, hsa-miR-4677-5p, hsa-miR-423-3p, hsa-miR-4729,
hsa-miR-548g-5p, hsa-miR-1183, hsa-miR-142-5p, hsa-miR-8070, hsa-miR-297, hsa-miR-500a-3p, hsa-miR-4679, hsa-miR-592, hsa-miR-3074-3p, hsa-miR-1281, hsa-miR-3908, hsa-miR-3186-5p, hsa-miR-4277, hsa-miR-561-3p, hsa-miR-3529-5p, hsa-miR-4477a, hsa-miR-4284, hsa-miR-16-5p, hsa-miR-145-5p, hsa-miR-21-5p, hsa-miR-4772-5p, hsa-miR-3160-3p, hsa-miR-505-5p, hsa-miR-770-5p, hsa-miR-6131,
hsa-miR-126-5p, hsa-miR-6809-3p, hsa-miR-605-5p, hsa-miR-186-5p, hsa-miR-4273, hsa-miR-4793-3p, hsa-miR-548x-5p, hsa-miR-138-1-3p, hsa-miR-4753-3p, hsa-miR-130b-5p, hsa-miR-4310, hsa-miR-1304-3p, hsa-miR-548ao-5p, hsa-miR-7703, hsa-miR-367-3p, hsa-miR-4712-5p, hsa-miR-615-3p, hsa-miR-6739-3p, hsa-miR-365a-5p, hsa-miR-548aq-3p, hsa-miR-151a-5p, hsa-miR-1260b, hsa-miR-6736-5p, hsa-miR-30b-3p, hsa-miR-3180-5p,
hsa-miR-325, hsa-miR-6778-3p, hsa-miR-155-5p, hsa-miR-548a-3p, hsa-miR-6747-3p, hsa-miR-3617-3p, hsa-miR-548az-3p, hsa-miR-8052, hsa-miR-103a-3p, hsa-miR-3924, hsa-miR-215-5p, hsa-miR-6853-3p, hsa-let-7g-3p, hsa-miR-5195-3p, hsa-miR-382-5p, hsa-miR-99b-5p, hsa-miR-383-5p, hsa-let-7a-2-3p, hsa-miR-423-5p, hsa-miR-96-5p, hsa-miR-580-5p, hsa-miR-216b-5p, hsa-miR-4701-3p, hsa-miR-363-3p, hsa-miR-100-5p,
hsa-miR-98-5p, hsa-miR-101-3p, hsa-miR-107, hsa-miR-633, hsa-miR-99a-5p, hsa-miR-2681-5p, hsa-let-7a-5p, hsa-miR-379-5p, hsa-miR-183-5p, hsa-miR-548ae-3p, hsa-miR-3133, hsa-miR-6890-3p, hsa-miR-504-5p, hsa-miR-548ar-3p, hsa-miR-374b-5p, hsa-miR-1252-3p, hsa-miR-676-5p, hsa-miR-548ax, hsa-miR-767-5p, hsa-miR-551b-5p, hsa-miR-4638-5p, hsa-miR-5590-3p, hsa-miR-5100, hsa-miR-802, hsa-miR-766-3p,
hsa-miR-548at-5p, hsa-miR-548am-3p, hsa-let-7b-5p, hsa-miR-545-5p, hsa-miR-548j-3p, hsa-miR-133a-5p, hsa-miR-584-3p, hsa-miR-138-5p, hsa-miR-548f-5p, hsa-miR-5696, hsa-miR-92a-3p, hsa-miR-4693-5p, hsa-miR-508-5p, hsa-miR-548f-3p, hsa-miR-6741-3p, hsa-miR-4502, hsa-let-7c-5p, hsa-miR-3667-5p, hsa-miR-6720-5p, hsa-miR-4774-5p, hsa-miR-6727-3p, hsa-miR-548ah-3p, hsa-let-7f-5p, hsa-let-7c-3p, hsa-miR-30a-5p,
hsa-miR-877-3p, hsa-miR-25-3p, hsa-miR-3185, hsa-miR-7161-3p, hsa-miR-375-3p, hsa-miR-4511, hsa-miR-1307-3p, hsa-miR-6849-3p, hsa-miR-661, hsa-miR-1288-5p, hsa-miR-1247-3p, hsa-miR-4742-3p, hsa-miR-3199, hsa-miR-192-5p, hsa-miR-539-5p, hsa-miR-607, hsa-miR-542-3p, hsa-miR-579-3p, hsa-miR-95-5p
